POU3F4
Homo sapiens, Harmonizome dataset JASPAR Predicted Human Transcription Factor Targets 2025

POU class 3 homeobox 4. This gene encodes a member of the POU-III class of neural transcription factors. This family member plays a role in inner ear development. The protein is thought to be involved in the mediation of epigenetic signals which induce striatal neuron-precursor differentiation. Mutations in this gene are associated with X chromosome-linked nonsyndromic mixed deafness. [provided by RefSeq, Dec 2012] (NCBI Entrez Gene Database, 5456)

Link: https://ncbi.nlm.nih.gov/gene/5456
Set type: transcription factor
Association: target gene-transcription factor associations predicted using known transcription factor binding site motifs
Measurement: association by computational motif search

Genes (2470):
ZNF430, H4C15, CST8, H3C7, CTSC, OR4F17, CNKSR2, PPP4R4, GYPE, PRR20E, AKR1C1, MYRFL, H2BC4, OTOL1, API5, MACIR, OR4C6, FMO4, OR11H4, OR4M2B, LINC02762, OR2AK2, DLC1, LIPH, SUCNR1,
COPS2, ZNF532, MAGEA8, EHF, IL15, DNTT, EYS, IBSP, CDC16, DEFB107B, ADAMDEC1, OR8G1, ARID1B, SLC4A4, BMP2, RGS1, DTNA, KRT222, ASB4, P2RY14, CCDC54, CHGA, OR8H3, ZRANB1, KRTAP20-2,
FAM110B, MROH9, PRL, POU1F1, ADAM20, OR10G8, UBAP1L, ZBBX, OR5M11, IGSF6, CSRNP3, PCDHA11, USP14, OR2L2, FSTL5, SPECC1L, SLCO1B1, OR5D14, OR51F2, PPDPFL, OR6C3, PROX2, H2AC11, ZNG1E, DYNLT5,
SMIM19, OR5T2, CDH19, KRTAP13-4, OR5H1, PLPPR2, ADGRL2, CP, KRT26, XIRP2, SPINT4, OR52B4, OR5D13, FTO, MSR1, SLC38A1, COLEC10, MRNIP, PALD1, MPZ, CDC73, DPF2, POM121L12, CFHR3, NCAM1,
SLC15A5, OR5B12, HECTD2, OR6C75, RRH, OR4M1, SERPINB13, DPPA3, CHRNA9, P2RY10, FCRLB, OR2L8, LRIT3, OR8U1, GOLGA1, KERA, IRF2-DT, CRISP3, GPR22, RBMS3, TSHB, OR10A7, SERTM2, SCAF1, RHAG,
AP4S1, MAP2K5-DT, TNIP3, TMPRSS11F, AICDA, PRDX5, EGLN2, RGS21, POLR1B, PREX2, TRIM49, FBN2, ADGRL4, TRHDE, WASH8P, HTN1, PHF11, FAM47B, OLR1, PRR23D2, FOXR1, CSF2RA, MEP1A, EVI5, SPACA3,
ABCA9, OSTN, SLCO1B3-SLCO1B7, NT5C1B-RDH14, TAS2R30, OR5AC2, TRMT9B, AGR2, KRTAP22-2, XKR3, ARHGEF33, ERBIN, HSF2, POLR3G, TFEC, PSMA7, ITGA10, OR5H15, ITGA6, COBLL1, BMX, CD163L1, YY2, OR4P4, FOXN2,
SERPINI2, MAT2B, OR52J3, BPI, SUMF2, PCDHGA6, ASDURF, TAAR1, PPM1D, TRPA1, CDH18, DDI2, INSL4, VCF2, KRTAP6-2, RERGL, P2RY13, OR5H6, SERPINB4, OR5D18, RGS20, OR11H12, FOXR2, OR4Q3, SSR3,
GLYATL1B, SRFBP1, UBQLNL, NLGN4Y, SLAMF7, BTN3A3, IMPG2, FBXL5, ZBED11, OR8S1, OR56B2, LYPLAL1, SPATA45, CFHR4, NUP133, CREB5, PTRH2, COPS5, SERPINE3, OR1Q1, CMKLR2, CALHM5, OR4K17, BCO2, NECAP1,
EYA1, ATP5PO, MAGED2, CRISP1, DNAAF4, DGUOK, OR8H1, FXR1, SGCG, CHD3, OR6C74, HBB, PRPSAP2, DMTF1, TCEAL6, CLCN3, SGCB, FAM13B, ZNF608, CNTNAP2, IDS, FASLG, KCNK2, OR2L3, IQCJ,
GPM6A, CARD6, MUC15, OR5K4, KCNRG, OR4C15, HNRNPA1L3, PSEN2, VNN2, HEPACAM2, CAVIN4, GLYAT, CEP97, CD163, TTC5, B3GNT6, CSTA, IFNW1, OR14C36, SYTL5, EFCAB13, MMP8, EQTN, TSPAN19, LRRIQ1,
CMKLR1, ICOS, BUB1B-PAK6, NTMT2, HLA-DPA1, COA6, CRLS1, KRTAP4-9, GJA9, DUT, OR13A1, SPDYA, PWWP3B, NYAP2, PCDHA6, SPDL1, RTN4IP1, HTATIP2, PCDHA5, GYPB, OR5L1, MMP12, PMEL, FAM25G, CACFD1,
PRRC2A, ADNP2, TRMT112, SPMIP8, PRR32, AZGP1, HTN3, CDK16, PMS2, HIPK1, CYP7A1, OR4C3, CROCC, OR14A16, RBM44, MPZL3, PPP1R9A, AMY2B, PCDHGA5, FLYWCH1, CEP41, GLIS3, FAM47C, ACSM3, VRK2,
RANBP3L, SPDYE5, SPDYE21, BEST3, KCNE2, PPT1, C8A, OR2T5, CLRN3, CCR2, EPCIP, AFF1, PCDHGB6, POSTN, WFDC8, SFRP4, OR5AL1, KRT20, ANK2, HJV, ESR2, BABAM2, OR4C11, LMO3, HBS1L,
SERINC2, HIVEP2, ARHGAP11A-SCG5, PCDHGA11, CASP5, WASHC4, PCDHA2, CASP1, DEFB112, H2AL3, WNT16, GPR15, NME9, ZNF614, UGT2A2, CFAP299, SOSTDC1, DGKB, LRRC17, CR1, C1D, AADAC, NEUROD6, HAPLN1, OR11H1,
OR2G6, PSMC2, OLIG1, EHD3, CAPN14, OR14K1, OR14J1, MRLN, DDX3Y, TAAR8, SLC39A10, PCDHB12, UGT3A1, ANKRD37, EIF2S3B, MANEA, MAGEA9, POF1B, COMMD10, TAS2R5, OR5L2, TFAP2D, NSF, GTF2H2C, OR10J1,
RAB33B, KCNMB3, MICAL1, AFTPH, PCDHB1, EPS8, COL3A1, STXBP3, CD1E, CUZD1, KRTAP19-3, CAMK2B, OR1J1, CLEC4G, NECTIN3, MNAT1, REG3G, VWA2, STX19, WDR36, PRRG4, OR10H3, FAAH2, OR1J4, CPAMD8,
NUDT15, ZNF445, NSRP1, EPG5, ZFP1, IL36RN, CDC14A, ERICH2, PFKFB2, OLAH, OR51L1, LIPI, SPOCK1, CMTM8, VPS41, THEMIS, IFNA1, GMNC, MYL1, MITF, RPL23, OR8I2, KCNJ13, IGFN1, AGAP4,
PTTG2, SPMIP11, CYP4A22, CSTL1, OR5T1, PRCP, OR5P3, HSFY2, OR6C2, STS, SMARCA2, FETUB, MGAT5, LYZL1, OR4C16, PDHX, SAP30, STAT1, OR2B6, IL23R, CDH13, PCDHA3, LDHB, DEFB114, OR9Q2,
FERRY3, AGPS, NFE2L2, ZNF268, ABCE1, STK35, OR13G1, ARHGAP11B, SLC7A13, DNM3, CCDC91, SLITRK6, PRMT1, IL2RA, TCEAL2, PLPPR3, SOD3, TBC1D22A, KCTD3, GSTO1, ABI3BP, KRTAP19-7, STK31, SMIM23, RNLS,
CFH, BPY2C, ANKRD6, TSGA13, FAM216B, TCTN2, ARHGEF2, COL19A1, UBE2E3, ALDH8A1, ABCA10, MAGED1, CUBN, TRIM49D2, REP15, DEFB127, OR5AR1, PCNX4, ASAH2, UGT2B10, SLC25A46, ZNF678, RPA3, RTL3, OR5B17,
ARMCX5-GPRASP2, WTAP, SOCS4, TUSC3, STATH, FUT9, TMEM117, C4BPA, HMGCR, MAPK4, SRI, CAPN12, OR4K14, PCDHA1, PLN, OR1S1, REXO2, FMC1-LUC7L2, GNG11, NXPE2, CENPW, OR6C68, VWA3B, ZSCAN16, QRSL1,
CPE, TAAR9, TAF13, DYNAP, ZNF136, TRAT1, LOC100996750, PCDHB8, TCP11X1, TNFSF13B, GNB5, KPNA2, SERF1A, SERF1B, PPP1R2B, ANKUB1, ZNF543, RBM33-DT, OR10A6, GNE, OR8J3, ARL13A, DCAF8L2, FAM47E-STBD1, TSLP,
ANXA10, TTR, TMLHE, KLRC2, OR5AK2, PMP2, TMEM184C, LIPJ, GNL3, TLR2, NXPE4, DEFB110, OR5J2, CYP4Z1, PF4V1, PCDHGA9, KCNU1, ZNF333, ADGRE3, H2AC6, TMEM52B, GPRC5D, AIMP2, CADM1, MRPS35,
IL33, WDPCP, DENND4C, LYRM7, JAM3, LARP4, DAB2, ANGPTL7, TAS2R10, EPYC, CRYM, EVI2B, NIFK, SLC39A8, ZNF705A, BPIFB4, LDB2, AREG, KNL1, TMC3, DMD, UBR3, NOTO, ATP6V1G3, CTNNB1,
SPRR2D, KCNJ6, TRPC1, MORC1, FRMPD4, TRPC6, H2BC21, H2AC20, ABCG1, VTA1, TESPA1, PBX1, IL21, GNPDA2, OR51V1, PCDHB5, KCTD4, GNAI3, ANKS4B, FYRD1, ZFAND6, OR12D2, CSNK2A2IP, GCM1, UBQLN2,
TRIM26, TGM5, MAPT, KRTAP3-2, FAM209A, DCN, CYP3A5, PRODH, LRRN3, ZBED8, DYTN, IL1B, ZNF549, SPARCL1, SCYGR6, SMAD1, EFR3A, SLC4A1, GEN1, FSIP1, GRAMD2B, ARSH, SPRR2A, CCL15, LRRC3,
APOBEC1, KCNF1, CCDC70, MCF2, KIF20B, LAMP5, DDR1, OR2M3, NUDT12, TRIQK, FCRL3, NOAZFP, BCKDHB, TRO, NPVF, PCDHGA1, SPINK13, NOMO1, ARMCX5, UMPS, DUS4L, RAB3C, KRT28, CPA5, SYMPK,
VN1R2, PATE2, PPP2R2B, FGF16, RGS18, AMY2A, GABRR2, NLRP6, RGS9BP, PI4KB, RNF146, SPRR2B, OR4C45, XCL1, OR8G3, KRTAP20-3, GPR141, SMARCA5, FBXO28, KRTAP22-1, ADH7, MGAT4C, TLCD4, DEK, MS4A4E,
OR51B2, CDX4, PCDHGB7, PTPRB, BMPER, PRR27, PCDHGA10, ATAD5, CFC1, OR2A5, TMCC2, RBM7, SMARCAD1, SLC22A10, PTN, TGFBR2, UBN2, CFAP74, LGALS9C, TAAR6, FSBP, SLC10A5, KRT7, OR4A5, OR13F1,
KRT12, BTN1A1, MED7, TMEM236, ZSCAN23, TMPRSS11D, ATF7IP, OR6P1, TCEAL1, CPSF6, ZNF317, OR2A42, IFNA8, SPINK5, MYH8, TMED10, ACSM6, LAMB4, OTUD6A, GDAP1, ZNF391, FNDC7, MAT1A, DNASE1L3, GOPC,
IFI44L, ZIM3, GDF10, NEO1, CFAP126, GRHL2, MTX2, KIFAP3, DDI1, CARD16, ATF6, SMIM18, SLC25A32, DCAF13, FAM184A, OR5M1, TAS2R8, SMG8, LRRC69, RNASE12, GLT6D1, NSMCE2, KLHL38, PCDHA8, RGPD4,
CELA1, CCM2, ZFP42, TMT1A, H2BC9, PEX14, ADGRL3, LGALS3, KRTAP21-2, OR5D16, TSPO2, ARHGAP42, DCAF11, GCG, CD200R1, NDE1, MARF1, TLR4, PLEKHM2, ST7L, PCDHA13, OR14L1, GNAT3, KLRF2, EIF2S3,
SNRK, SCN8A, PIK3CG, KRTAP20-1, ABCA6, LRRC4C, OR1C1, CRISP2, TRNAU1AP, C1QTNF9, CBLN2, OTX2, NEK1, GPD1L, AHR, FAABTP, DRC8, PRNP, FCAR, ATP13A5, CLDN12, SERPINB12, KRTAP19-1, SGCZ, TXK,
CCNI2, NEDD4L, KLHL41, YAP1, NBDY, OMD, ARHGEF26, ANKRD53, SPEF1, ZNF729, KIF5A, PRH2, GLMN, TFAP2B, SECISBP2, CATSPERB, COL14A1, DMAP1, NELL2, ADGRF4, OR2I1, SLC22A9, TRIM59, ALDH1L2, UBN1,
ZFHX3, FAM153A, SCAND1, ZNF84, MAS1L, PDZD9, UBXN4, HPGDS, VCPKMT, TNFAIP6, H3C13, IHO1, SLC9B2, KIAA0408, GUCY2D, MKRN2OS, LILRB1, OR13C8, ALG13, ZNF138, MNT, CSN1S1, PCDHGA12, ABCB1, TTC8,
CFAP54, RPN2, TPD52, ZCRB1, NCAPG, GPRC6A, TAS2R13, FGL1, MACC1, PRKAB1, NUP205, LIN7B, FIP1L1, F13B, RPF2, DACT1, PGAM4, MOBP, DAOA, OR9G9, NFIA, OR6C70, TRAPPC3L, ERCC6L2, SMARCAL1,
SERPINF1, GUCA1C, AOC2, SP2, F9, CCDC172, ZNF572, CATSPERT, ATP13A3, CLEC9A, DTHD1, TAF11L11, TMPRSS11A, GNG2, SLC38A6, TRMT5, OR5M9, SPMIP7, TSR2, SMIM10, OR10C1, OR5M3, EXOC1, KIR2DL4, LRRC66,
TEK, ACTR2, ANTXR2, OR2T8, EIF1, SLCO2B1, TECTA, VSIG1, CPA2, PLEKHG1, ZNF85, SLC2A5, ANKRD20A1, SPMIP2, SH3RF2, TRIM49B, TRIM49C, CRYGS, OR10J4, SERPINB8, GBP2, OR2T35, MICU3, DSCAM, TBR1,
ASB17, ZC3H12D, PLAC1, NDRG1, CEACAM18, TBCEL, LINC02854, FABP9, TIMD4, GRXCR2, JCHAIN, OR5D3, OR2T1, OR1L6, RXFP2, CNGB3, OR2A14, NAA35, LONP2, AGO3, SNTN, C1QTNF7, RPS27A, GPR82, KIF3B,
LPAR4, CD2, MRPL10, LRRC46, OR2T33, RNF7, TANK, MMD2, NKAP, ZXDB, CCAR1, DSG4, GRIK5, KLRC4-KLRK1, OR4K13, TXNDC9, ASB5, MRPL33, SPAG1, CLEC12A, PCDHB16, DOC2A, PIF1, ADAM7, AKAP17A,
SLC38A3, UGT2B15, UBE2NL, SLC5A7, PRPF38A, LCOR, IFI16, GPR87, IGFL2, PROX1, MIA3, OR2C3, PCK1, ATF3, OR13C9, SASH1, LRRFIP2, NPPC, PBLD, PCDHGC4, SUZ12, ZYG11A, ZNF484, ZNF212, PSMG4,
TJAP1, SOX4, TRIM68, CALCRL, MCU, OCIAD1, CCDC60, CRTAM, SSTR1, TAX1BP1, SLC40A1, ANKRD30B, OR2A1, DNASE2B, HTR3B, INSC, SCML4, C1QBP, TMEM212, FGF7, CARD18, CPA4, TRPS1, FCSK, ETDC,
DKK2, ZNF275, REPIN1, GPHN, KCTD6, CENPVL1, ADIPOQ, BCL2L2, ANKRD34C, CHST7, GOSR2, SMR3A, ADPRH, JAK2, GABRA2, PRPS1L1, OR5K3, DDX10, ART4, FOXG1, NXF3, IYD, FIGNL1, SLC47A1, LRIF1,
INPP4A, KRTAP4-6, ZNF880, NREP, TRIM48, SULF1, FREM1, CCL23, DTX4, DDX18, LGSN, SLC35A1, AGPAT4, SPRY3, FPGT-TNNI3K, OR2T12, OR11H7, AOC3, CRYAB, OR51A2, OR4N5, MYPN, PKD2L2, PCDHGB2, EVA1A,
DBF4B, PDE8B, NFATC4, MRPS22, LIN28B, PPARGC1A, OR51M1, LCE1F, GNRH1, KLHDC1, DHRS9, HSD3B1, GNAL, GIMAP5, ANKEF1, BCAS2, DGCR6L, CNTNAP4, CCNA1, PDE6H, EFCAB7, CDH12, ATXN3L, TUBB8, POLR1E,
CD83, SS18L2, TRIM55, IL12RB2, IGIP, DEFB130B, OR4F3, TCEAL7, PPP1R42, TUBB8B, PLA2G2D, LRRC19, OR56B1, SLC31A1, TAS2R16, TFB2M, CYLC2, PTP4A1, CLRN1, ARGFX, CNGA2, PHF24, AQP4, FATE1, VWDE,
PHC1, SMCO3, SERPINB3, PCDHGA4, PTPRF, CDX1, PCDHB2, PECR, USP26, IMPG1, NUTM2G, SUMO4, OR52I1, SPTA1, PLA2G4A, MMRN1, CCDC81, NOX4, RSPH14, LILRA2, NPEPL1, CYP3A7-CYP3A51P, LRCH4, RRAS, DLX1,
IGSF5, H2BC18, POLM, C5AR1, PURA, USP45, SERPINB6, REL, POU6F1, MED12, ZNF225, DNAJB6, ARHGEF38, TMEM39A, POGLUT1, PPP1R10, RADX, LNX1, OR4K15, ZMPSTE24, UTP15, ANKRA2, TMEM101, HDGF, DNAJC15,
FKBP1C, TMPRSS11E, DIRAS3, MS4A2, PTH2R, MOB4, IFIT1B, DCSTAMP, LPL, FAM229B, TRIM42, RNF43, OR2A2, HADH, APELA, JADE2, KAT14, EID1, SSU72L3, SSU72L5, ZEB2, A2ML1, ADAMTS19, TDP1, SMIM20,
PAQR4, TNPO1, ZKSCAN3, TRPM3, POU6F2, ANXA13, SLC19A3, SLITRK3, SPRR2F, PIGT, RARS1, S100G, PLEKHG2, RXRG, ATP12A, MYH14, ASXL1, H2BC11, IL19, SLFN12, ZNF536, NMBR, PRSS37, LGR4, GTF3C4,
OR4D6, MLF1, LRRD1, CALHM4, SAMSN1, PIN4, SPINK8, LRRC72, NRP2, SEMA3F, SPACA1, ASIC2, SKAP2, GABRR3, TMSB4X, RNF40, ZNF22, MRS2, TRIM64B, GUCY1A1, GRM3, BPIFB2, RBL1, TASOR2, SCNN1D,
TAS2R19, FBXO25, HELT, MYADML2, S1PR1, S100PBP, SGK3, ARPP21, SCYGR3, WWC2, ODAPH, MAGEA12, CSAG1, OR6A2, CELF2, H2BC12, H2AC12, RAB40AL, METTL5, FAM86B2, OR6Y1, ZBTB1, DAZL, LYG1, NBPF6,
PPP3R2, PSORS1C1, IL31, NPIPB11, NPIPB12, STRIP1, HIF1A, ADAT2, RNF144A, CBR1, TARS1, STRIT1, LRGUK, PSMC1, ZNF613, KIF2B, KCNJ1, WFDC9, LRRCC1, MYF5, RSL24D1, SPRY1, VN1R5, CCDC59, METTL25,
EME1, MRPL41, MYO1B, METTL9, PCDHGC3, FRK, COX7B, EXD2, HLA-B, CYP1A2, LGALS9, REELD1, BASP1, COPS8, ZNF354C, TXNIP, TTPAL, RBMX2, ADA2, HFE, DYRK1A, RPS6KA6, RGS5, NPY4R2, MYRIP,
PCYT1B, CTSV, MPP2, TMEM126B, OR3A3, OPN5, AGXT2, OR1F1, ZNF621, RSPH4A, OR5W2, UBE3C, WFDC10A, PRKG1, JCAD, ZNF771, CSHL1, ATAT1, COMMD5, SLC37A3, MGST3, PHOX2B, GUF1, YIPF7, HRH4,
NUBP2, NUBPL, SPINK7, MXD1, CABLES1, CCDC18, IARS1, CDK7, MON1B, ZNF211, FBXL7, MPEG1, OR4D2, ERBB2, TMEM178A, PEX39, TPH2, GLRB, ZDHHC22, SRPRB, RGMB, NR5A2, H2AC4, PRKCB, VN1R4,
TINAG, ZNF844, MMP26, PNKD, ZBTB42, AKT1, ZBTB33, PCDHA12, NUDT4B, CD84, COL28A1, SECISBP2L, MT1F, OAS1, OR2G3, FRY, ZNF160, TYRO3, SRSF8, PLAT, SFI1, CDH10, IL36G, PDXP, CPB1,
AGPAT5, LANCL2, OCM2, RRM2, UGT1A10, OR8J1, WWTR1, ETAA1, TSNAX-DT, DAPK2, ABHD12B, MTERF3, HSPB8, FEZF2, DDX50, FAM110A, LIX1L, THSD1, CLDN20, NUDT6, CFAP221, ITGB5, CCL8, ZKSCAN8, ANKRD40,
FZD6, KNG1, OMG, PRAMEF13, MRPL47, NDUFB5, CPNE2, PCDHGB3, ECPAS, RFESD, SULT1E1, NUP35, CMC4, OR52E8, SPRR5, SIN3B, ZNF92, FBLN5, CLASP1, VSTM2A, DOK4, ZNF705D, TUBG2, WASHC5, TECRL,
CNTN5, RPA4, CXCL6, MYF6, BORCS7, ZNF175, CAPN8, RNF19A, ST8SIA3, BSPRY, IFIT3, GABPA, TRMO, OR8B3, DDX11, CAPNS2, KGD4, TRIM6-TRIM34, MAB21L3, GPR34, ITM2B, DOP1A, ZKSCAN2, TRIM22, TBC1D8B,
CD1C, PRXL2A, AMOTL1, NOBOX, RHOXF1, SEMA3A, IFNA7, LNCOG, SPDYE14, MAP4K4, SLC16A1, RNF212B, OR6C76, CD226, MUC7, ARSG, CHIC1, MGMT, APLP2, SLC35F3, ODAM, ABCG2, SPSB4, CCNA2, RNF13,
ITPRID1, LMO7, OR6C6, AASDHPPT, SLC10A4, FANCD2, COX7A2L, CFAP73, PSMD1, CD1B, DDC, SDCBP, SMAD4, AAR2, PRELID3A, TEX19, PXK, TP63, ADGRF5, SLC7A2, PMCH, ANP32B, FAM217A, BTG4, PITX2,
ABCA8, HSFX3, ECM2, PCTP, PSMD7, SPRR2E, TGM3, SNX31, CCDC125, ZNF681, CCDC182, SLC44A5, GABRA6, XNDC1N, SRPX2, ACVR1B, VAPB, SLC34A2, SDR42E2, TYW2, UROC1, CCDC47, SATL1, ZNF711, FCF1,
AREL1, IQCB1, GATA4, MT1X, OOSP2, MTMR2, GEMIN4, SNX10, MRAS, DEFB105A, ZNF728, COL5A2, IL18, KLHDC8A, PAPOLA, FGF12, SGTB, LPO, SCCPDH, KLRC3, RAB27B, SLC1A3, GJA1, CAV2, TMEM170A,
ZNF691, THBS1, LRRC53, OR10K1, SLC38A11, ZNF839, ZNF701, RNF144B, PI3, OR4B1, FAM135A, MAP9, LANCL3, RAD51AP1, TMEM156, ACKR4, PCM1, MAST2, OVCH2, LETM2, NAXE, CAPRIN2, CRIPT, MIURF, PLA2G5,
PIAS2, TEX26, SELE, HOXA11, FIBIN, OR6N1, MTHFD2L, CXCL13, NOX3, IL4, CCDC177, BAG3, CD86, JAM2, UNC93B1, PIBF1, SCIN, STAP1, STK17A, PRDM9, SLC10A2, CHAC2, GJB5, FAM81B, SLCO1B3,
KCNV2, TMOD4, RNF133, CD200R1L, TMEM209, MSTN, RASGRF2, CYSLTR2, WDR76, MFAP1, CFAP161, HEATR5A, OR52N4, NAPG, PDXDC1, BTLA, ZBTB8A, ETNK1, CAPNS1, CLEC3A, RUNDC3A, NVL, PCDHB3, OAZ3, KRTAP9-7,
CFTR, OR4L1, MGST1, UQCRC2, SMAD5, RFX4, KRTAP1-4, SERPINA9, GJD3, TSPAN13, GMPR2, PCF11, HSD3B2, KIAA0232, SHOC2, ENPP6, KLHL20, RPLP1, MKRN3, PSD4, OR2T11, ZNF594, RORB, ANKFN1, HNF1A,
OASL, OR5I1, TEX101, TRIM64, IFNE, AKNAD1, CLCC1, UGT2A3, REG1A, NAALADL2, IFNK, NOS1AP, CACTIN, ASB14, GJB1, ENAM, CCDC198, OR4D11, OR10X1, CRBN, SERPINB11, KCTD16, YIPF5, MRGPRX4, CCL7,
ZDHHC18, ARHGEF7, NSG1, FSHB, SIL1, KRTAP3-3, KCNAB1, OR5H14, CRB1, OR1G1, CRYBG1, AGTR2, NOMO3, CABP5, H3-3A, RMDN3, PPFIA4, CD300LG, PMFBP1, H3-7, ERCC6, NFIB, TRIML1, CEP83, TUBA8,
PTX3, SH3BGRL, HMGN5, TSEN15, ASIC5, MYCT1, CCNB3, TCERG1, CCDC179, MARCKS, MCM10, DEFA5, SLX4IP, OR10K2, NFAT5, BEND2, CYP2D7, RAD50, IAPP, MARS2, PRSS58, RIMBP2, DEFB126, NIF3L1, PPIL3,
UGT2A1, FRG2C, PBDC1, ZNF546, MYBPC1, TAS2R40, ANKRD1, FCGR2B, ISY1-RAB43, DDO, COPS3, ARIH2, MCM3, PITRM1, PI4K2A, MAD1L1, PKIA, KCNIP1, LAMA4, OR6N2, PI15, CPM, LMOD3, EBLN2, OR4S2,
METTL21C, MMP17, OR10D3, TSHR, HEPN1, MALRD1, SOX17, PPP1R12B, ANKRD55, TBC1D23, ATG13, CFAP206, SULT1C3, SERPINB5, OR1N2, ZNF561, CDC5L, RFPL4AL1, FAM177A1, OR4K2, AIG1, CDK1, PTS, ARID5B, TMEM125,
ITFG1, SPINK1, PCDHGA7, OR2T2, CDK10, BMAL1, RGL4, VRK1, NKTR, HOMEZ, TLR7, HSD17B6, OR52B6, MRPL54, SLC31A2, MAGIX, CFAP47, PRSS16, ARHGAP15, ARL6IP5, HSFY1, DNAH5, TPH1, OAS2, PGBD1,
SCAP, NCOA7, FGFR4, SUCLA2, GPR171, C1QTNF2, CYP1B1, BAZ1A, H1-4, SGCA, ILF2, PDPK1, NEU3, RBBP8, SCOC, ZNF221, SF3B3, COG4, FAM162A, PDP2, SERPINB7, OR2M2, CNTN6, LMNTD1, ARG2,
ZNF197, PIAS1, KCNH7, BICC1, TRIM38, CEACAM21, OR2F2, RINL, LGALS16, CREB3L4, LIPM, CAPZA2, OS9, PNPLA1, TTC1, MYLK4, RIOK2, NRAS, CASD1, DNAI3, DEPDC4, SCYL2, NAALAD2, VWA5A, FAM234B,
PRRG1, CDADC1, UTP14C, KIF4B, CPT1A, ODF4, KLHL15, RIC1, GRIA2, LPA, DMKN, BHMT2, GNB4, ANGPTL5, GYS2, M6PR, SUN3, CHMP4B, PABIR1, OR5B21, EMB, MMAA, RPAP3, VPS13A, NPIPB9,
CCL26, TLR8, LDHD, ANO2, HOXC11, SLC27A2, DLK2, OR6C65, MARVELD2, TMEM154, CXCL11, CCDC43, ZNF502, DUSP19, SCPPPQ1, GSG1, SFTPA1, ZNF449, MACROH2A2, KLHL5, MNS1, SERPINA3, SPZ1, GAP43, BPY2B,
BPY2, SLC4A5, RMDN1, SH3BGRL2, CPNE3, SMCP, BRCA2, VWA5B2, DMRTA1, PIR, E2F7, IL13RA2, OR51B4, GPR12, ALG6, OR10Z1, BNIP1, OR4F15, DIAPH2, AHCYL1, TUBB2B, CNEP1R1, GJC3, CIRBP, NLGN1,
CD101, TEX46, ATXN7L3B, SMC4, CRYBA1, GKN2, RBM33, CHEK1, EXOSC10, ABCB5, CEPT1, SLFN14, ACOX3, MAPK6, EXT2, ZFP14, MTG1, C1GALT1, CGRRF1, KIAA0319, LIX1, ZPLD1, SIKE1, CYP4B1, CFAP36,
RHOT1, RNASEL, CKAP4, DTD1, ZSWIM8, SYT12, PLSCR2, MNDA, DNPEP, PCDHB4, KRTAP20-4, ZDHHC2, FOXB1, PBOV1, MSANTD3-TMEFF1, OR10G4, IFITM2, HTR3C, SEH1L, VANGL1, BANF2, TMEM126A, TMPRSS4, CCDC150, HPCAL1,
GDPD4, TP53, AKR1C4, CCN5, KLF17, CLPTM1, MTRF1L, OR2T34, GPRIN3, UGT1A7, PTPMT1, GSTK1, MOCS2, OR6B1, DEFB106A, RAP1B, NDNF, MDFIC, RTCB, MTMR11, TXNRD1, GCNT3, DCPS, FABP4, DSG1,
STAT4, OR51A4, OR1J2, OR5AN1, NEK5, GNAO1, PAQR3, SLC4A9, RETREG2, SLMAP, UBA1, GPC6, TGFB2, OR52K1, ZNF486, STRA8, METTL13, BAZ2B, LRRC9, CEACAM8, COL4A2, DAD1, CDH11, FABP12, SMCO1,
OR1L8, RNF180, TEKT2, OR10J5, GTPBP8, EIF3F, OR52E5, RPS6KA1, ZNF714, LRRK2, MMP7, ZNF845, ZNF224, SPACA5, CXCL8, OR6C1, MAGEB1, FDXACB1, SEPTIN14, KRABD2, LIMK2, ARHGAP28, APLP1, MOGAT2, WNT8A,
TENT2, DEFB105B, LURAP1L, ZMYM5, CACNA1A, NXF2B, LYG2, RPL21, SCN2A, VIT, NPIPB3, NPIPB4, MUC19, EIF2B2, FFAR4, DRD3, SEMG1, FAM8A1, GSTA5, YTHDF2, OR2M7, DEFB121, BAAT, PYDC2, HIGD2B,
RFC3, TG, OR4A47, VPS52, RPS18, ECI2, MCM5, CCT6A, PSPH, PGC, RFPL4A, PAGE2, PAGE2B, MARCO, B9D1, MAPK7, PTMS, KRTAP6-1, IL20RB, DEFB118, NRXN1, OR4N4, OR4N4C, CC2D2B, LRRC49,
PP2D1, RHOU, CD69, IPO5, MS4A4A, ASB15, CDC20B, GJE1, TEX50, IFNB1, MTERF1, OR2H1, OR11A1, LEO1, KCTD15, BMP6, TLR3, TSG101, ATL1, ANAPC5, LYPD4, DMRTC2, COL4A6, COL4A5, SLC25A38,
SLC26A7, ZNF415, TRIM43B, MIPEP, SPATA31E1, OR8U3, TENM2, MCM8, SNED1, PTPN22, ZNF431, BPNT1, FLG, ALG10B, DDX56, CEACAM20, CAMK1G, PLEKHS1, KRTDAP, BTNL8, CD3E, CRYGC, SCG2, CD40LG, HECA,
TRAK2, FTSJ1, CCDC196, UFL1, SSX4, CLIP4, DEFB131B, OTOGL, MAGEB18, EEF1A1, OR8B8, TMIGD3, MSH4, SLC5A12, FAM170B, KRT24, RGS2, PSMA6, LDLR, RPTN, SERPINC1, LRRC74A, XIAP, SLC36A1, FBXO16,
SPATA31F3, GOLGA8B, HIKESHI, HEPH, SEMA6D, CORO7-PAM16, EMSY, NPIPA5, FLAD1, ACSL3, OR5AP2, ATG12, SPATA19, RPTOR, NME4, PM20D1, TAB2, FFAR3, ANKRD22, RHCE, SEPTIN2, DEFB132, IQCF2, CABCOCO1, TCF12,
TPST2, A1CF, KRTAP19-8, DEFB125, PNLIP, SMPDL3A, SLC26A3, NCOA3, GRHPR, NCK2, MYOT, KRTAP13-2, RB1CC1, OR2D3, SLC17A3, SLC2A2, GPX6, AADACL2, MXRA8, IKZF3, PPM1B, RPL14, ADH6, TM2D1, DNAJB13,
GLTPD2, EAPP, SPRR3, SNX6, ACOT1, DEFB130A, HELLS, KRTAP13-3, AGTR1, CCT2, ZBTB35, LRTM3, OR51E1, RNF138, NPRL2, IL17B, RAP2C, SRBD1, LSM12, CHST4, GLRA3, MRPS30, HYAL4, KRTAP19-5, PYHIN1,
HADHB, INSL5, CNST, DEFB104B, CLEC4A, SLC9A9, SPATA31A6, USP53, WFDC11, NCMAP, DCDC2B, YY1, OR7E24, FKBP15, ARTN, CEP290, LRRIQ3, KRCC1, EIF3M, NSUN4, IFT81, GUCY2F, PLS3, RAB36, HTRA4,
DNAJB7, BRIP1, SPRYD7, NOPCHAP1, CDH15, SLC9A4, FBXO40, OR52P1, DEFB113, BMERB1, OR13D1, ALDH1B1, LGALS13, WDR3, HBD, FBXO9, SELENOP, DDX25, PUS3, RAB18, CHRM1, FIGN, TMEM202, CLCA1, HLA-DQB2,
SOCS2, FBF1, RRAGB, SCUBE2, FBXO34, SLC30A10, XAGE1A, UBE2A, RAB5B, TRNT1, IL5RA, FXYD1, FAR1, VSTM5, ZNF573, SEPSECS, RAB10, AMER2, SLC12A3, CD36, RBMXL2, MEF2C, PDGFRA, SERPINA7, PIK3IP1,
MAGEB3, TRPV5, ASB18, INSYN2B, OR2A4, CABP7, TTC39C, KANSL2, CCDC117, OR1S2, SPIC, KLRF1, CLVS2, MIER3, RPL4, LRRC2, ZNF726, BPIFC, SRRM1, TAS2R39, F11R, ZNF326, PRAMEF1, PRAMEF2, PCNP,
PAFAH1B1, FUT4, PIWIL4, MAN1C1, CNTNAP5, STRADB, PLS1, TAS2R41, TNFRSF19, CLCA4, SREK1IP1, ZNF426, CXCR2, ST8SIA4, UGT2B28, TGM4, PMPCB, PRDM7, EIF5, B3GALT2, LRRC52, RSKR, UGT1A4, PPM1G, DHX38,
GAPT, SMR3B, LAIR2, PIMREG, DEUP1, PPIP5K1, TOMM22, FYCO1, UBA5, SPATA31C1, PLA1A, PCDHA7, INPP1, HLA-DMB, TRIM51G, OPN1MW3, LEPROT, E2F3, DLK1, TEP1
